olfactory placode morphogenesis (GO:0071699)
Danio rerio, FishEnrichr library GO Biological Process 2018

Set type: genes annotated to a Gene Ontology biological process

Genes (9):
- axin1 (axin 1)
- dlx3b (distal-less homeobox 3b)
- dlx4b (distal-less homeobox 4b)
- dlx5a (distal-less homeobox 5a)
- fgfr1a (fibroblast growth factor receptor 1a)
- homer2 (homer scaffold protein 2)
- lrrn1 (leucine rich repeat neuronal 1)
- si:ch211-170a17.1 (si:ch211-170a17.1)
- st8sia6 (ST8 alpha-N-acetyl-neuraminide alpha-2,8-sialyltransferase 6)
